positive regulation of transcription by RNA polymerase II
Danio rerio, Gene Ontology annotations

Any process that activates or increases the frequency, rate or extent of transcription from an RNA polymerase II promoter.

Identifier: GO:0045944
Synonyms: activation of transcription from RNA polymerase II promoter; positive regulation of transcription from Pol II promoter; positive regulation of transcription from RNA polymerase II promoter; stimulation of transcription from RNA polymerase II promoter; up regulation of transcription from RNA polymerase II promoter; up-regulation of transcription from RNA polymerase II promoter
Parent terms: is a regulation of transcription by RNA polymerase II; is a positive regulation of DNA-templated transcription
Regulates: positively regulates transcription by RNA polymerase II
Child terms with annotated genes: positive regulation of transcription of Notch receptor target (4); positive regulation of transcription elongation by RNA polymerase II (9); positive regulation of transcription initiation by RNA polymerase II (4); positive regulation of snRNA transcription by RNA polymerase II (3)
Aspect: biological process
Evidence codes: IBA biological aspect of ancestor; IDA direct assay; IEA electronic annotation; IMP mutant phenotype; ISS sequence or structural similarity

Genes annotated directly (19):
- e2f8 (E2F transcription factor 8): involved in, IMP PMID:22903062; IEA
- e2f7 (E2F transcription factor 7): involved in, IMP PMID:22903062; IEA
- rxrga (retinoid x receptor, gamma a): involved in, IDA PMID:7565671; IBA
- mixl1 (Mix paired-like homeobox): involved in, IMP (has input dusp4) PMID:29275993
- isl1a (ISL LIM homeobox 1a): involved in, IEA; ISS; IBA
- top2a (DNA topoisomerase II alpha): acts upstream of or within, ISS
- top2b (DNA topoisomerase II beta): acts upstream of or within, ISS
- mef2aa (myocyte enhancer factor 2aa): acts upstream of or within, IDA PMID:8951797 | involved in, IEA
- mef2ca (myocyte enhancer factor 2ca): acts upstream of or within, IDA PMID:8951797 | involved in, IEA; IBA
- gli1 (GLI family zinc finger 1): involved in, IMP (has input zic2b) PMID:29719254; IMP (has input lin28ab) PMID:29719254; IMP (has input ascl1a) PMID:29719254; IMP (has input foxn4) PMID:29719254
- thraa (thyroid hormone receptor alpha a): involved in, IMP PMID:9447705; IBA
- cnbpa (CCHC-type zinc finger, nucleic acid binding protein a): acts upstream of or within, IDA PMID:25151948
- pax6b (paired box 6b): acts upstream of or within, IDA PMID:9831649
- gper1 (G protein-coupled estrogen receptor 1): involved in, IDA PMID:19228597
- mycb (MYC proto-oncogene, bHLH transcription factor b): involved in, IDA (has input ascl1a) PMID:30606747; IMP (has input ascl1a) PMID:30606747
- clocka (clock circadian regulator a): involved in, IDA PMID:28687631; IMP PMID:28687631; IDA (has input ezh2) PMID:29447387
- stat5a (signal transducer and activator of transcription 5a): acts upstream of or within, IDA PMID:16459186
- tbx5a (T-box transcription factor 5a): acts upstream of or within, IDA PMID:24430697
- bmal1b (basic helix-loop-helix ARNT like 1b): involved in, IDA (has input ezh2) PMID:29447387

Genes annotated directly: involved in, IBA (148):
- abraa (actin binding Rho activating protein a)
- akirin2 (akirin 2)
- alx1 (ALX homeobox 1)
- ascl1a (achaete-scute family bHLH transcription factor 1a)
- ascl1b (achaete-scute family bHLH transcription factor 1b)
- asxl2 (ASXL transcriptional regulator 2)
- atoh1a (atonal bHLH transcription factor 1a)
- atoh1c (atonal bHLH transcription factor 1c)
- atoh7 (atonal bHLH transcription factor 7)
- atoh8 (atonal bHLH transcription factor 8)
- atxn7 (ataxin 7)
- bcl11ba (BCL11 transcription factor B a)
- bcl11bb (BCL11 transcription factor B b)
- bcl9l (bcl9 like)
- bhlhe22 (basic helix-loop-helix family, member e22)
- calcoco1a (calcium binding and coiled-coil domain 1a)
- casz1 (castor zinc finger 1)
- ccnk (cyclin K)
- ccnt1 (cyclin T1)
- ccnt2a (cyclin T2a)
- ciita (class II, major histocompatibility complex, transactivator)
- crtc1a (CREB regulated transcription coactivator 1a)
- crtc2 (CREB regulated transcription coactivator 2)
- crtc3 (CREB regulated transcription coactivator 3)
- ctnnb1 (catenin beta 1)
- dcaf6 (ddb1 and cul4 associated factor 6)
- dhx9 (DExH-box helicase 9)
- gabpb2a (GA binding protein transcription factor subunit beta 2a)
- gata1b (GATA binding protein 1b)
- gata2a (GATA binding protein 2a)
- gata2b (GATA binding protein 2b)
- gata3 (GATA binding protein 3)
- gmeb1 (glucocorticoid modulatory element binding protein 1)
- gmeb2 (glucocorticoid modulatory element binding protein 2)
- hlfb (HLF transcription factor, PAR bZIP family member b)
- hnf4a (hepatocyte nuclear factor 4, alpha)
- hnf4g (hepatocyte nuclear factor 4, gamma)
- hnrnpua (heterogeneous nuclear ribonucleoprotein Ua)
- hnrnpub (heterogeneous nuclear ribonucleoprotein Ub)
- hoxa4a (homeobox A4a)
- hoxb4a (homeobox B4a)
- hoxc4a (homeobox C4a)
- hoxd4a (homeobox D4a)
- ikbkb (inhibitor of nuclear factor kappa B kinase subunit beta)
- jund (JunD proto-oncogene, AP-1 transcription factor subunit)
- jupa (junction plakoglobin a)
- jupb (junction plakoglobin b)
- kansl3 (KAT8 regulatory NSL complex subunit 3)
- kat2b (lysine acetyltransferase 2B)
- kmt2ca (lysine methyltransferase 2Ca)
- kmt2cb (lysine methyltransferase 2Cb)
- kmt2d (lysine methyltransferase 2D)
- ldb1a (LIM domain binding 1a)
- ldb2a (LIM domain binding 2a)
- lmo1 (LIM domain only 1)
- lmo2 (LIM domain only 2 (rhombotin-like 1))
- lmo3 (LIM domain only 3)
- lpin1b (lipin 1b)
- lpin2 (lipin 2)
- max (myc associated factor X)
- med12 (mediator complex subunit 12)
- med13a (mediator complex subunit 13a)
- med19a (mediator complex subunit 19a)
- med19b (mediator complex subunit 19b)
- med25 (mediator complex subunit 25)
- meis2a (Meis homeobox 2a)
- myb (MYB proto-oncogene, transcription factor)
- mybl1 (MYB proto-oncogene like 1)
- mybl2a (MYB proto-oncogene like 2a)
- ncoa1 (nuclear receptor coactivator 1)
- ncoa2 (nuclear receptor coactivator 2)
- ncoa3 (nuclear receptor coactivator 3)
- neurod1 (neuronal differentiation 1)
- neurod2 (neuronal differentiation 2)
- neurod4 (neuronal differentiation 4)
- neurod6a (neuronal differentiation 6a)
- neurod6b (neuronal differentiation 6b)
- nfatc2a (nuclear factor of activated T cells 2a)
- nfatc2b (nuclear factor of activated T cells 2b)
- nfatc2ip (nuclear factor of activated T cells 2 interacting protein)
- npm1a (nucleophosmin 1a)
- npm1b (nucleophosmin 1b)
- nr1d1 (nuclear receptor subfamily 1, group d, member 1)
- nr1d4a (nuclear receptor subfamily 1, group D, member 4a)
- nr1h3 (nuclear receptor subfamily 1, group H, member 3)
- nr1h5 (nuclear receptor subfamily 1, group H, member 5)
- olig1 (oligodendrocyte transcription factor 1)
- paxbp1 (PAX3 and PAX7 binding protein 1)
- pbx1b (pre-B-cell leukemia homeobox 1b)
- pbx2 (pre-B-cell leukemia homeobox 2)
- pbx3a (pre-B-cell leukemia homeobox 3a)
- pparaa (peroxisome proliferator-activated receptor alpha a)
- pparda (peroxisome proliferator-activated receptor delta a)
- ppargc1b (peroxisome proliferator-activated receptor gamma, coactivator 1 beta)
- pprc1 (PPARG related coactivator 1)
- prdm10 (PR domain containing 10)
- ptmaa (prothymosin alpha a)
- ptmab (prothymosin alpha b)
- raraa (retinoic acid receptor, alpha a)
- rarab (retinoic acid receptor, alpha b)
- rarga (retinoic acid receptor gamma a)
- rargb (retinoic acid receptor, gamma b)
- rela (RELA proto-oncogene, NF-kB subunit a)
- rxraa (retinoid X receptor, alpha a)
- rxrba (retinoid x receptor, beta a)
- rxrbb (retinoid x receptor, beta b)
- rxrgb (retinoid X receptor, gamma b)
- si:ch211-165g14.1 (si:ch211-165g14.1)
- si:ch211-222l21.1 (si:ch211-222l21.1)
- si:dkey-29b11.3 (si:dkey-29b11.3)
- si:dkey-93h22.8 (si:dkey-93h22.8)
- si:dkey-94l16.4 (si:dkey-94l16.4)
- smad2 (SMAD family member 2)
- smarca1 (SNF2 related chromatin remodeling ATPase 1)
- smarca5 (SNF2 related chromatin remodeling ATPase 5)
- smarcad1a (SNF2 related chromatin remodeling ATPase with DExD box 1a)
- smarcad1b (SNF2 related chromatin remodeling ATPase with DExD box 1b)
- sox14 (SRY-box transcription factor 14)
- sox18 (SRY-box transcription factor 18)
- sox19a (SRY-box transcription factor 19a)
- sox19b (SRY-box transcription factor 19b)
- sox1a (SRY-box transcription factor 1a)
- sox1b (SRY-box transcription factor 1b)
- sox2 (SRY-box transcription factor 2)
- sox21a (SRY-box transcription factor 21a)
- sox21b (SRY-box transcription factor 21b)
- sox3 (SRY-box transcription factor 3)
- ssbp2a (single stranded DNA binding protein 2a)
- ssbp2b (single stranded DNA binding protein 2b)
- ssbp3a (single stranded DNA binding protein 3a)
- ssbp4 (single stranded DNA binding protein 4)
- taf3 (TAF3 RNA polymerase II, TATA box binding protein (TBP)-associated facto)
- tet3 (tet methylcytosine dioxygenase 3)
- tfap2a (transcription factor AP-2 alpha)
- tfap2d (transcription factor AP-2 delta (activating enhancer binding protein 2 delta))
- tfap2e (transcription factor AP-2 epsilon)
- thrap3a (thyroid hormone receptor associated protein 3a)
- thrb (thyroid hormone receptor beta)
- tp53bp1 (tumor protein p53 binding protein, 1)
- vdra (vitamin D receptor a)
- vdrb (vitamin D receptor b)
- yap1 (Yes1 associated transcriptional regulator)
- zc4h2 (zinc finger, C4H2 domain containing)
- zfpm2a (zinc finger protein, FOG family member 2a)
- zgc:110158 (zgc:110158)
- zgc:112982 (zgc:112982)
- zgc:171506 (zgc:171506)
- znf296 (zinc finger protein 296)

Genes annotated directly: involved in, IEA (78):
zmiz2, irf5, atf5b, irf4a, tbl1xr1b, med1, mef2b, znf628, irf4b, usf1, mrtfba, nr2e3, maml1, gtf2f1, lrp5, prox1a, nfat5b, rax, rx1, znf219, irf6, sall3b, e4f1, ndp, stat6,
runx2b, elf3, tead3a, meox1, runx1, rx2, tbl1xr1a, znf423, zbtb48, ebf1b, mrtfbb, atmin, mef2ab, grhl2a, mazb, irf3, kdm1a, zbtb16b, rnf220b, znf276, med1l, sall3a, tfcp2l1, lmo4la, nkrf,
irf4l, meox2b, ubp1, bptf, mlx, usf2, maml3, ehf, si:cabz01069015.1, phox2a, sall1b, sall1a, irf9, zmiz1a, si:ch73-299h12.8, alx4a, maml2, zgc:174310, nfyba, tfcp2, rbpjl, mrtfaa, sp7, rreb1a, prdm16,
meox2a, crebbpb, rreb1b

Genes annotated directly: involved in, ISS (22):
tcf21, myod1, gdnfa, foxn4, actr2b, rfx6, brd4, egr1, rbmx, cdk9, purbb, sirt2, actr2a, gal, atf4a, rtraf, dlx1a, npas4a, spx, foxh1, fgf1a, mical2b

Genes annotated directly: involved in, IBA; IEA (8):
- crebbpa (CREB binding lysine acetyltransferase a)
- ep300a (EP300 lysine acetyltransferase a)
- ep300b (EP300 lysine acetyltransferase b)
- lmo4lb (LIM domain only 4-like b)
- mrtfab (myocardin related transcription factor Ab)
- mtf1 (metal-regulatory transcription factor 1)
- myocd (myocardin)
- si:dkeyp-69b9.3 (si:dkeyp-69b9.3)

Genes annotated directly: involved in, ISS; IBA (7):
chuk, kat2a, mysm1, neurog1, rxrab, tp53, znf750

Genes annotated directly: involved in, IEA; IBA (4):
isl2a, isl2b, mef2cb, srfa

Further genes annotated to more specific terms (14):
asb11, cdc73, cdk12, cdk13, ell2, larp7, med16, med18, med24, mepcea, si:ch73-61d6.3, sub1b, supt5h, wdr82
